hindgut visceral muscle fiber
Drosophila melanogaster, FlyBase phenotype annotations (phenotypic class, or the anatomical structure affected)

Muscle fibers of the visceral muscles of the hindgut.

Identifier: FBbt:00005758
Parent terms: is a visceral muscle fiber

Genes whose perturbation gives this phenotype (2):
- htl (heartless): htl<S1-28> PMID:11124118
- AMPKalpha (AMP-activated protein kinase alpha subunit): AMPKα<Δ39> PMID:20478298
